Organism: Homo sapiens
Source: DGIdb

Targets (5):
- CHRM1 (cholinergic receptor muscarinic 1): inhibitor; ChEMBL, GuideToPharmacology, TEND, TdgClinicalTrial
- CHRM2 (cholinergic receptor muscarinic 2): inhibitor; GuideToPharmacology, TTD
- CHRM3 (cholinergic receptor muscarinic 3): inhibitor; GuideToPharmacology
- CHRM5 (cholinergic receptor muscarinic 5): inhibitor; GuideToPharmacology, TTD
- CHRM4 (cholinergic receptor muscarinic 4): inhibitor; GuideToPharmacology

Compound: SCOPOLAMINE
